GO term: aspartyl-tRNA aminoacylation
Species: Xenopus laevis
Database: Gene Ontology annotations
Description: The process of coupling aspartate to aspartyl-tRNA, catalyzed by aspartyl-tRNA synthetase. The aspartyl-tRNA synthetase is a class-II synthetase. The activated amino acid is transferred to the 3'-OH group of an aspartic acid accetping tRNA.
Identifier: GO:0006422
Parent terms: is a tRNA aminoacylation for protein translation
Aspect: biological process
Evidence codes: IEA electronic annotation

Genes annotated directly (2):
- dars1.L (aspartyl-tRNA synthetase 1 L homeolog): acts upstream of or within, IEA
- dars1.S (aspartyl-tRNA synthetase 1 S homeolog): acts upstream of or within, IEA
